Gene set: glycosphingolipid
Species: Homo sapiens
Database: Harmonizome dataset GeneRIF Biological Term Annotations
Set type: biological term
Association: gene-biological term associations from literature-supported statements describing functions of genes
Measurement: association by literature curation

Genes (10):
ABCB1, CD1D, CLN8, CXCL8, FAS, GLTP, HEXA, LYN, PAG1, PLEKHA8
